Organism: Homo sapiens
Source: DGIdb

Targets (10):
- COP1 (COP1 E3 ubiquitin ligase): TTD
- CYP3A5 (cytochrome P450 family 3 subfamily A member 5): PharmGKB
- SCN5A (sodium voltage-gated channel alpha subunit 5): blocker; ChEMBL, PharmGKB, TEND, TdgClinicalTrial
- ADRB1 (adrenoceptor beta 1): PharmGKB
- CYP1A2 (cytochrome P450 family 1 subfamily A member 2): PharmGKB
- KCNH2 (potassium voltage-gated channel subfamily H member 2): DTC
- KCNA7 (potassium voltage-gated channel subfamily A member 7): blocker; GuideToPharmacology
- KCNA5 (potassium voltage-gated channel subfamily A member 5): blocker; GuideToPharmacology
- KCNJ11 (potassium inwardly rectifying channel subfamily J member 11): NCI
- SCN11A (sodium voltage-gated channel alpha subunit 11): TTD

Compound: FLECAINIDE ACETATE
